Organism: Homo sapiens
Source: Probes & Drugs

Targets (6):
- GRIK1 (glutamate ionotropic receptor kainate type subunit 1): biochemical pActivity 5.09
- GRIK2 (glutamate ionotropic receptor kainate type subunit 2): biochemical pActivity 4.92
- GRIK3 (glutamate ionotropic receptor kainate type subunit 3): biochemical pActivity 6.43
- GRIK4 (glutamate ionotropic receptor kainate type subunit 4): biochemical pActivity 4.8
- GRIK5 (glutamate ionotropic receptor kainate type subunit 5): biochemical pActivity 4.8
- SLC1A2 (solute carrier family 1 member 2): inhibitor; cellular pActivity 4.07

Compound: Dihydrokainic acid
